Curated Gene Ontology annotations of one organism
Evidence codes: EXP inferred from experiment; IDA direct assay

extracellular region (cellular component, GO:0005576)
- LCC2 (Laccase-2): located in, EXP PMID:34116754
- LCC1 (Laccase-1): located in, EXP PMID:34116754

hydroquinone:oxygen oxidoreductase activity (molecular function, GO:0052716)
- LCC2: enables, EXP PMID:34116754
- LCC1: enables, EXP PMID:34116754

oxidoreductase activity, acting on diphenols and related substances as donors, oxygen as acceptor (molecular function, GO:0016682)
- LCC2: enables, IDA PMID:34116754
- LCC1: enables, IDA PMID:34116754

Organism: Fomitopsis schrenkii
